Organism: Mus musculus
Source: miEAA, GO Annotations indirect mature

microRNAs (213):
mmu-let-7b-5p mmu-let-7e-5p mmu-let-7i-5p mmu-miR-101a-3p mmu-miR-101b-3p mmu-miR-106a-5p mmu-miR-106b-5p mmu-miR-10a-5p mmu-miR-10b-5p mmu-miR-1187 mmu-miR-1188-5p mmu-miR-1192 mmu-miR-1198-5p mmu-miR-1199-5p mmu-miR-122-5p mmu-miR-124-3p mmu-miR-126a-5p mmu-miR-129-1-3p mmu-miR-129-2-3p mmu-miR-129-5p mmu-miR-130a-3p mmu-miR-130b-3p mmu-miR-134-5p mmu-miR-135a-5p mmu-miR-135b-5p
mmu-miR-136-5p mmu-miR-139-3p mmu-miR-140-3p mmu-miR-140-5p mmu-miR-142a-3p mmu-miR-142a-5p mmu-miR-143-3p mmu-miR-144-3p mmu-miR-146a-5p mmu-miR-149-5p mmu-miR-150-5p mmu-miR-154-5p mmu-miR-15a-5p mmu-miR-17-5p mmu-miR-181a-5p mmu-miR-181b-5p mmu-miR-181c-5p mmu-miR-181d-5p mmu-miR-1839-5p mmu-miR-1843b-3p mmu-miR-185-5p mmu-miR-186-5p mmu-miR-1894-5p mmu-miR-1897-3p mmu-miR-1897-5p
mmu-miR-1912-3p mmu-miR-1930-5p mmu-miR-1941-3p mmu-miR-1943-5p mmu-miR-1949 mmu-miR-1955-3p mmu-miR-1964-5p mmu-miR-1966-5p mmu-miR-196a-5p mmu-miR-196b-5p mmu-miR-1970 mmu-miR-199a-5p mmu-miR-19a-3p mmu-miR-19b-3p mmu-miR-1a-3p mmu-miR-200c-3p mmu-miR-203-5p mmu-miR-206-3p mmu-miR-20a-5p mmu-miR-20b-5p mmu-miR-210-3p mmu-miR-214-3p mmu-miR-217-5p mmu-miR-21a-5p mmu-miR-221-3p
mmu-miR-223-3p mmu-miR-224-5p mmu-miR-24-3p mmu-miR-26a-1-3p mmu-miR-26a-5p mmu-miR-28a-5p mmu-miR-291b-3p mmu-miR-297a-5p mmu-miR-297b-3p mmu-miR-297b-5p mmu-miR-297c-5p mmu-miR-29a-3p mmu-miR-29b-1-5p mmu-miR-29b-2-5p mmu-miR-29b-3p mmu-miR-29c-3p mmu-miR-301a-3p mmu-miR-301b-3p mmu-miR-3064-3p mmu-miR-3065-5p mmu-miR-3067-5p mmu-miR-3069-3p mmu-miR-3074-5p mmu-miR-3079-5p mmu-miR-3083-5p
mmu-miR-3095-3p mmu-miR-30a-5p mmu-miR-30c-5p mmu-miR-30e-5p mmu-miR-3102-3p mmu-miR-3105-3p mmu-miR-324-3p mmu-miR-325-3p mmu-miR-329-3p mmu-miR-335-3p mmu-miR-337-3p mmu-miR-338-5p mmu-miR-339-5p mmu-miR-340-5p mmu-miR-343 mmu-miR-344d-3p mmu-miR-344e-3p mmu-miR-3473b mmu-miR-3473c mmu-miR-34b-5p mmu-miR-362-3p mmu-miR-369-3p mmu-miR-370-3p mmu-miR-374b-5p mmu-miR-374c-5p
mmu-miR-377-3p mmu-miR-378a-3p mmu-miR-3961 mmu-miR-3970 mmu-miR-409-5p mmu-miR-410-3p mmu-miR-421-3p mmu-miR-425-5p mmu-miR-431-5p mmu-miR-434-3p mmu-miR-448-3p mmu-miR-450b-5p mmu-miR-466a-3p mmu-miR-466a-5p mmu-miR-466d-3p mmu-miR-466d-5p mmu-miR-466e-3p mmu-miR-466e-5p mmu-miR-466f mmu-miR-466f-3p mmu-miR-466f-5p mmu-miR-466i-3p mmu-miR-466i-5p mmu-miR-466k mmu-miR-466l-5p
mmu-miR-466m-3p mmu-miR-466o-3p mmu-miR-466p-5p mmu-miR-466q mmu-miR-467f mmu-miR-467g mmu-miR-490-5p mmu-miR-495-3p mmu-miR-497a-5p mmu-miR-501-5p mmu-miR-5098 mmu-miR-5099 mmu-miR-5101 mmu-miR-511-3p mmu-miR-5110 mmu-miR-5114 mmu-miR-5119 mmu-miR-5126 mmu-miR-532-3p mmu-miR-532-5p mmu-miR-541-5p mmu-miR-546 mmu-miR-590-3p mmu-miR-599 mmu-miR-654-3p
mmu-miR-665-3p mmu-miR-669a-3-3p mmu-miR-669a-3p mmu-miR-669b-5p mmu-miR-669c-3p mmu-miR-669d-5p mmu-miR-669e-5p mmu-miR-669f-3p mmu-miR-669h-3p mmu-miR-669i mmu-miR-669j mmu-miR-669k-3p mmu-miR-669m-3p mmu-miR-669o-3p mmu-miR-675-3p mmu-miR-680 mmu-miR-690 mmu-miR-6902-3p mmu-miR-691 mmu-miR-692 mmu-miR-695 mmu-miR-702-3p mmu-miR-706 mmu-miR-708-5p mmu-miR-709
mmu-miR-721 mmu-miR-743a-3p mmu-miR-743b-3p mmu-miR-758-3p mmu-miR-7a-5p mmu-miR-7b-5p mmu-miR-802-5p mmu-miR-804 mmu-miR-8106 mmu-miR-877-5p mmu-miR-9-5p mmu-miR-93-5p mmu-miR-98-5p

microRNA set: extracellular matrix (GO:0031012)
